# inhibitory synapse assembly

Organism: Bos taurus
Source: Gene Ontology annotations
Aspect: biological process
Evidence codes: IBA biological aspect of ancestor; IEA electronic annotation; ISS sequence or structural similarity

The aggregation, arrangement and bonding together of a set of components to form an inhibitory synapse.

Genes annotated directly (7):
- CLSTN3 (calsyntenin 3): involved in, ISS
- DAG1 (dystroglycan 1): involved in, IEA; ISS
- GABRA1 (gamma-aminobutyric acid type A receptor subunit alpha1): involved in, ISS; IBA
- GABRA2 (gamma-aminobutyric acid type A receptor subunit alpha2): involved in, IBA; ISS
- GABRB2 (gamma-aminobutyric acid type A receptor subunit beta2): involved in, ISS
- GABRG2 (gamma-aminobutyric acid type A receptor subunit gamma2): involved in, ISS; IBA
- LGI2 (leucine rich repeat LGI family member 2): involved in, IBA; IEA

Genes annotated directly: involved in, IEA (6):
HAPLN4, NLGN2, NPAS4, CLSTN2, SRGAP2, PLXNB1

Genes annotated directly: involved in, IBA (5):
GABRA4 GABRA6 GABRA5 GABRA3 GABRG1

Identifier: GO:1904862
Synonyms: inhibitory synapse formation
Parent terms: is a synapse assembly
